GO term: catalytic step 1 spliceosome
Species: Mus musculus
Database: Gene Ontology annotations
Description: A spliceosomal complex that is formed by the displacement of the two snRNPs from the precatalytic spliceosome; three snRNPs including U5 remain associated with the mRNA. This complex, sometimes called the activated spliceosome, is the catalytically active form of the spliceosome, and includes many proteins in addition to those found in the associated snRNPs.
Identifier: GO:0071012
Synonyms: activated spliceosome
Parent terms: is a spliceosomal complex; is a catalytic complex
Child terms with annotated genes: U2-type catalytic step 1 spliceosome (72)
Aspect: cellular component
Evidence codes: ISO sequence orthology; ISS sequence or structural similarity

Genes annotated directly (1):
- Ccdc12 (coiled-coil domain containing 12): part of, ISS; ISO

Further genes annotated to more specific terms (72):
Sf3b2, Sf3b4, Dhx8, Sf3a3, Sf3a1, Eif4a3l1, Bud31, Cwc25, Phf5a, Cwc22rt3, Sf3b6, Srrm1, Ppie, Snrpb2, Plrg1, Crnkl1, Isy1, Prpf8, Eif4a3l2, Snrpb, Dhx38, Ppil1, Snrpd3, Wdr70, Prpf19,
Snrnp200, Frg1, Bud13, Rbmx2, Cwc22, Aqr, Sf3b3, Srrm2, Snrpf, Eif4a3, Yju2, Snrnp40, Cdc5l, Cdc40, Cactin, Ppil2, Snrpe, Snrpa1, Magoh, Xab2, Snrpd2, Rbm8a, Fam32a, Syf2, Snw1,
Sf3b1, Cirsr, Dhx16, Rbm22, Cdc5lrt8, Sf3a2, Snrpd1, Snip1, Eftud2, Slu7, Casc3, Ppwd1, Bcas2, Cwc15, Snrpg, Ppil4, Cdc5lrt9, Psme3ip1, Sf3b5, Prkrip1, Magohb, Kin
